GO term: regulation of striated muscle contraction
Species: Gallus gallus
Database: Gene Ontology annotations
Description: Any process that modulates the frequency, rate or extent of striated muscle contraction.
Identifier: GO:0006942
Parent terms: is a regulation of muscle contraction
Regulates: regulates striated muscle contraction
Child terms with annotated genes: regulation of skeletal muscle contraction (9); negative regulation of striated muscle contraction (3); positive regulation of striated muscle contraction (5); regulation of cardiac muscle contraction (37)
Aspect: biological process
Evidence codes: IEA electronic annotation; ISS sequence or structural similarity

Genes annotated directly (3):
- ATP1A2 (ATPase Na+/K+ transporting subunit alpha 2): involved in, ISS
- ATP2A1 (ATPase, Ca++ transporting, cardiac muscle, fast twitch 1): involved in, ISS
- MYL3 (myosin, light chain 3, alkali; ventricular, skeletal, slow): involved in, IEA

Further genes annotated to more specific terms (45):
JUP GJA5 BMP10 AKAP9 CAV1 ZC3H12A DSG2 EHD3 CACNA1C CASQ2 LOC395944 DMD A0A8V0Z6Z5 GRK2 ATP2A2 CLIC2 KCNJ2 PKP2 MYLK RNF207 ANK2 FGF13 STC1 CTNNA3 ADRA1B
CAV3 MYBPC3 NKX2-5 SCN4A ATP1B1 HCN4 ADGRD1 CALM1 RYR2 KCNQ1 GSTO2 P2RX4 COX16 FKBP1A A0A8V0YDX3 DLG1 PLN A0A8V0ZUU8 KBTBD13 DSP
